# abnormal placenta physiology

Organism: Mus musculus
Source: Mouse Genome Informatics, Mammalian Phenotype annotations of single-gene genotypes

any functional anomaly of the organ of metabolic interchange between fetus and mother, which is partly of embryonic origin and partly of maternal origin

Genes whose perturbation gives this phenotype (8):
- Cdh1 (cadherin 1): Cdh1<tm1.1Mpst>/Cdh1<tm1.1Mpst> PMID:20652949
- Gt(ROSA)26Sor (gene trap ROSA 26, Philippe Soriano): Gt(ROSA)26Sor<tm1.1(Ctnna3,EGFP)Jvh>/Gt(ROSA)26Sor<tm1.1(Ctnna3,EGFP)Jvh> PMID:22534068
- Ssr3 (signal sequence receptor, gamma): Ssr3<tm1Ryn>/Ssr3<tm1Ryn> PMID:21246656
- Hdac8 (histone deacetylase 8): Hdac8<tm1.2Eno>/Y PMID:32800293
- Adgrg6 (adhesion G protein-coupled receptor G6): Adgrg6<em2Jlp>/Adgrg6<em2Jlp> PMID:34767447
- Stox1 (storkhead box 1): Stox1<tm1Rkl>/Stox1<tm1Rkl> PMID:33301424
- Stip1 (stress-induced phosphoprotein 1): Stip1<tm1.2Mamp>/Stip1<tm1.2Mamp> PMID:23729591
- Nipbl (NIPBL cohesin loading factor): Nipbl<Gt(RRS564)Byg>/Nipbl<+> PMID:32800293

Further genes annotated to more specific terms (189):
Abca1, Abi1, Adm, Akap17b, Akt1, Alg8, Ankmy2, Apela, Arnt, Ascl2, Ash1l, Atp11a, Baiap2, Cbs, Ccdc160, Ccdc8, Ccn1, Ccnf, Cdx2, Cep20, Cert1, Cfap53, Chm, Chmp5, Chordc1,
Colgalt1, Cops5, Cox7c, Crb2, Csde1, Csf2, Ctbp2, Cul7, Dad1, Dap3, Dbn1, Ddx11, Dlgap5, Dlx3, Dnajb6, Dnmt3l, Dph3, Elp1, Enpp2, Epb41l5, Erf, Ern1, Esrrb, Esx1, Etv2,
F2r, Fgfr2, Fgg, Fkbp4, Fn1, Foxf1, Fryl, Furin, Gjb2, Gjb5, Glmn, Grb2, Greb1, Gtf2i, Gtf2ird1, Hand1, Heph, Hgs, Hira, Hmx3, Hnrnpu, Hus1, Igf2, Il11ra1, Il15,
Ints10, Ipmk, Ipo9, Itga4, Itgb1, Itgb8, Kat7, Kdm3b, Kdr, Kifbp, Krit1, Krt8, l11Jus5, l4Jus28, Ldb1, Lefty2, Lipt2, Mapk1, Mapk14, Mecp2, Mecr, Med1, Met, Mib1, Mir127,
Mirc5, Mpi, Mtap, Nckap1, Ncoa1, Ncoa6, Nek9, Npm1, Nr6a1, nt, Paxip1, Pcgf6, Pdgfra, Pdpk1, Pgr, Pigq, Pkd1, Plac1, Plk2, Plpp3, Pnpla6, Pold3, Ppard, Pparg, Prdm1,
Prl4a1, Prl8a2, Prlr, Psph, Pten, Ptgs2, Pth1r, Ptk2, Rad9a, Raf1, Rb1, Rpgrip1l, Rps6ka6, Rtel1, Rtl1, Setd2, Slc13a4, Slc25a20, Slc2a3, Slc30a9, Slc34a2, Slc38a4, Slc43a2, Slc52a3, Slk,
Smad1, Smad2, Smad5, Socs3, Spint1, Src, Ss18, Stk11, Sumo2, Supt20, Syde1, Syna, T, Tada3, Tbp, Tbx4, Tcf23, Tenm4, Tgfb1, Thbd, Tjp1, Tmed2, Tpt1, Traf2, Trip12,
Ube2l3, Ubr5, Usp9x, Utf1, Vcam1, Vhl, Vps26a, Vps4b, Wdr83, Wnt2, Wnt6, Wnt7b, Zfp36l1, Zfp568

Identifier: MP:0010038
Parent terms: is a abnormal extraembryonic tissue physiology
Child terms with annotated genes: abnormal placenta development (155); abnormal placental transport (12); impaired placental function (6); increased placenta apoptosis (6); abnormal trophoblast giant cell proliferation (5); placenta hemorrhage (20)
